inclusion body myopathy and brain white matter abnormalities
Homo sapiens, Rat Genome Database disease ontology annotations

An inclusion body myopathy with Paget disease of bone and frontotemporal dementia that is characterized by proximal limb girdle muscle weakness affecting the lower and upper limbs and resulting in gait difficulties and scapular winging and that has material basis in heterozygous mutation in the ANXA11 gene on chromosome 10q22.

Identifier: DOID:0081121
Synonyms: IBMWMA; MSP6; multisystem proteinopathy 6
Parent terms: is a autosomal dominant disease; is a inclusion body myopathy with Paget disease of bone and frontotemporal dementia; is a Leukoencephalopathies
Evidence codes: IAGP association of genotype and phenotype

Genes annotated directly (1):
- ANXA11 (annexin A11): IAGP from OMIM; IAGP from ClinVar PMID:25741868
